mitotic nuclear membrane reassembly
Nakaseomyces glabratus CBS 138, Gene Ontology annotations

The mitotic cell cycle process involving ESCRTIII that results in reformation of the nuclear envelope after mitotic nuclear division. In organisms undergoing closed mitosis this involves resealing or 'repair' of the nuclear envelope in the nuclear bridge.

Identifier: GO:0007084
Parent terms: is a nuclear membrane reassembly; is a mitotic nuclear membrane organization
Aspect: biological process
Evidence codes: IEA electronic annotation

Genes annotated directly (3):
- CAGL0K06325g: acts upstream of or within, IEA
- CAGL0J04906g: acts upstream of or within, IEA
- CAGL0I06402g: acts upstream of or within, IEA
